Organism: Rattus norvegicus
Source: Alliance of Genome Resources disease annotations
Evidence codes: IEA electronic annotation

Associated genes (1):
- Pomk (protein-O-mannose kinase): implicated via orthology, IEA based on POMK (Hsa)

Disease: muscular dystrophy-dystroglycanopathy type C12
A muscular dystrophy-dystroglycanopathy characterized by limb-girdle congenital muscular dystrophy and cognitive impairment that has material basis in homozygous or compound heterozygous mutation in the POMK gene on chromosome 8p11.21.
Identifier: DOID:0112381
Synonyms: LGMD due to POMK deficiency; Limb-girdle muscular dystrophy due to POMK deficiency; MDDGC12; MUSCULAR DYSTROPHY-DYSTROGLYCANOPATHY (LIMB-GIRDLE), TYPE C, 12; MUSCULAR DYSTROPHY-DYSTROGLYCANOPATHY, LIMB-GIRDLE, POMK-RELATED
Parent terms: is a autosomal recessive limb-girdle muscular dystrophy; is a muscular dystrophy-dystroglycanopathy
